Gene set: GOBP_RESPONSE_TO_L_GLUTAMATE
Species: Mus musculus
Database: MSigDB 2026.2.Mm, GO biological process
Description: response to L-glutamate
Exact source: GO:1902065

Members (17):
Amigo1 Creb1 Fyn Gabrb3 Ghsr Grin2d Hcn1 Hpca Igf1r Kcnb1 Lmnb1 Pcna Prkn Tmbim6 Tnf Tuba1a Ufl1
